Organism: Mus musculus
Source: CellMarker 2.0
Tissue: Ventral posterior hypothalamus (VPH)
Condition: normal

Marker genes (1):
- Slc17a6 (solute carrier family 17 (sodium-dependent inorganic phosphate cotransporter), member 6): experiment (PMID 33119507)

Cell type: Glutamatergic neuron, Ventral posterior hypothalamus (VPH)
Cell Ontology: CL:0000679
Papers: Cellular taxonomy and spatial organization of the murine ventral posterior hypothalamus. eLife 2020 (PMID 33119507)
